Organism: Bos taurus
Source: Gene Ontology annotations
Aspect: biological process
Evidence codes: IEA electronic annotation

Genes annotated directly (1):
- SNCA (synuclein alpha): involved in, IEA

GO term: negative regulation of norepinephrine uptake
Any process that stops, prevents, or reduces the frequency, rate or extent of the directed movement of norepinephrine into a cell.
Identifier: GO:0051622
Synonyms: down regulation of norepinephrine uptake; down-regulation of norepinephrine uptake; downregulation of norepinephrine uptake; negative regulation of levarterenol uptake; negative regulation of noradrenaline uptake; negative regulation of norepinephrine import
Parent terms: is a negative regulation of transport; is a regulation of norepinephrine uptake
Regulates: negatively regulates norepinephrine uptake
